Sinorhizobium sp.: curated Gene Ontology annotations
Source: UniProt-GOA
Evidence codes: EXP inferred from experiment; ISS sequence or structural similarity

plasma membrane (cellular component, GO:0005886)
- dgkA (Diacylglycerol kinase): located in, ISS

ATP-dependent diacylglycerol kinase activity (molecular function, GO:0004143)
- dgkA: enables, ISS

GTPase activity (molecular function, GO:0003924)
- cobW (Zinc chaperone CobW): enables, ISS

hydrogenobyrinic acid a,c-diamide synthase (glutamine-hydrolysing) activity (molecular function, GO:0043802)
- cobB (Hydrogenobyrinate a,c-diamide synthase): enables, EXP PMID:2172209

uroporphyrin-III C-methyltransferase activity (molecular function, GO:0004851)
- cobA (Uroporphyrinogen-III C-methyltransferase): enables, EXP PMID:2546914
